microRNA set: hsa circ 0007255
Species: Homo sapiens
Database: miEAA, NPInter mature

microRNAs (1):
hsa-miR-375-3p
